GO term: regulation of canonical NF-kappaB signal transduction
Species: Bos taurus
Database: Gene Ontology annotations
Description: Any process that modulates the canonical NF-kappaB signaling cascade.
Identifier: GO:0043122
Synonyms: regulation of I-kappaB kinase/NF-kappaB cascade; regulation of I-kappaB kinase/NF-kappaB signaling
Parent terms: is a regulation of intracellular signal transduction
Regulates: regulates canonical NF-kappaB signal transduction
Child terms with annotated genes: positive regulation of canonical NF-kappaB signal transduction (127); negative regulation of canonical NF-kappaB signal transduction (45)
Aspect: biological process
Evidence codes: IBA biological aspect of ancestor; IDA direct assay; IEA electronic annotation; ISS sequence or structural similarity

Genes annotated directly (4):
- TRAF6 (TNF receptor associated factor 6): involved in, IEA; IBA
- UFL1 (UFM1 specific ligase 1): involved in, IDA PMID:30881595
- F2RL1 (F2R like trypsin receptor 1): involved in, IEA; ISS
- CAPN3 (calpain 3): involved in, ISS

Genes annotated directly: involved in, IEA (12):
- DAB2IP (DAB2 interacting protein)
- HSPB1 (heat shock protein family B (small) member 1)
- IL1B (interleukin 1 beta)
- IRAK3 (interleukin 1 receptor associated kinase 3)
- PBLD (phenazine biosynthesis like protein domain containing)
- PDPK1 (3-phosphoinositide dependent protein kinase 1)
- PLCG2 (phospholipase C gamma 2)
- SPHK2 (sphingosine kinase 2)
- TIFAB (TIFA inhibitor)
- TNIP2 (TNFAIP3 interacting protein 2)
- TNIP3 (TNFAIP3 interacting protein 3)
- WNT5A (Wnt family member 5A)

Genes annotated directly: involved in, IBA (6):
CLEC7A, CPNE1, PPM1A, PPM1B, PPM1N, TRAF4

Further genes annotated to more specific terms (156):
TLR3, ADIPOQ, UNC5CL, S100A13, LURAP1, FLOT1, FADD, LTBR, TRIM39, MID2, NOD1, CD40LG, DDX1, RIPK2, GAPDH, TNFRSF19, F2R, MAP3K13, ANKRD17, BIRC3, NFAT5, NUP62, NR1D1, INAVA, S100A4,
OTUD7B, STING1, TIRAP, LOC516599, NLRC5, NFKBIL1, JMJD8, TNFSF11, TICAM1, TRAF3IP2, CSN2, CHUK, LTA, CYLD, SHARPIN, AZI2, TLR8, AJUBA, GJA1, TRIM28, TRIM32, EDAR, TRIM8, MTDH, IRAK1,
ESR1, ATP2C1, TAB2, FKBP1A, RELA, TRAF5, NOD2, ZC3H12A, PYCARD, PIM2, PRKCB, PELI2, CLEC4D, S100A12, TFRC, TLR7, TNFRSF11A, DDX21, NLRC3, S100B, MAP3K7, RIPK1, IRAK1BP1, CTH, NLRX1,
TGFBR3, BIRC2, REL, TICAM2, TRIM59, IL1A, SLCO3A1, IKBKB, CLEC6A, TSPAN6, KLF4, IKBKG, IL1RAP, TRADD, TRIM5, TAX1BP1, TNIP1, TRAF2, DDRGK1, IRAK2, PARP10, HTR2B, SIRT1, TBK1, PRMT2IP,
TRIM62, NLRP12, TMC8, PRKD1, TNFRSF1A, NR1H4, RHOA, NKIRAS2, PRL, TNFSF15, IKBKE, IRAK4, ERC1, EDA2R, EIF2AK2, TNF, USP10, TGFB1, ALPK1, TAB3, CD40, CARD11, CD74, LURAP1L, LTB,
TERF2IP, MYD88, TANK, TNFAIP3, USP20, ILK, CD200, PRDX3, RBCK1, ARRB2, DHX36, CFLAR, TLR9, TRIM38, RNF31, MALT1, TNFSF14, FAF1, TIFA, CARD9, CAMK2A, EDA, PSMA6, TRIM13, RHOH,
SNIP1, CASP1, UBD, PIAS4, CACTIN, NKIRAS1
